Organism: Sus scrofa
Source: Gene Ontology annotations
Aspect: molecular function
Evidence codes: IBA biological aspect of ancestor; IEA electronic annotation

Genes annotated directly (2):
- SLC23A1 (solute carrier family 23 member 1): enables, IBA; IEA
- SLC23A2 (solute carrier family 23 member 2): enables, IBA; IEA

GO term: L-ascorbate:sodium symporter activity
Enables the transfer of a solute or solutes from one side of a membrane to the other according to the reaction: L-ascorbate(out) + Na+(out) = L-ascorbate(in) + Na+(in).
Identifier: GO:0008520
Parent terms: is a organic acid:sodium symporter activity; is a carbohydrate:monoatomic cation symporter activity; is a monosaccharide transmembrane transporter activity; is a carboxylic acid transmembrane transporter activity
